Tie signaling pathway
Mus musculus, Gene Ontology annotations

The series of molecular signals initiated by an angiopoietin binding to the Tie receptor, and ending with the regulation of a downstream cellular process, e.g. transcription.

Identifier: GO:0048014
Synonyms: Tek receptor signaling; Tie receptor signaling pathway; Tie receptor signalling pathway
Parent terms: is a cell surface receptor protein tyrosine kinase signaling pathway
Aspect: biological process
Evidence codes: IBA biological aspect of ancestor; IEA electronic annotation; IMP mutant phenotype; ISO sequence orthology; ISS sequence or structural similarity; TAS traceable author statement

Genes annotated directly (5):
- Angpt1 (angiopoietin 1): involved in, TAS PMID:20299672; IBA; IEA; ISO
- Angpt2 (angiopoietin 2): acts upstream of or within, TAS PMID:28179430 | involved in, TAS PMID:20299672; IBA; IEA; ISO
- Angpt4 (angiopoietin 4): involved in, TAS PMID:20299672; ISO
- Svep1 (sushi, von Willebrand factor type A, EGF and pentraxin domain containing 1): acts upstream of or within, IMP PMID:28179430
- Tek (TEK receptor tyrosine kinase): involved in, TAS PMID:20299672; ISS; ISO
